Organism: Aspergillus nidulans FGSC A4
Source: Gene Ontology annotations
Aspect: biological process
Evidence codes: IEA electronic annotation

Genes annotated directly: involved in, IEA (5):
ANIA_04532, ANIA_08566, ANIA_00764, ANIA_08998, ANIA_09363

Further genes annotated to more specific terms (3):
orsA qutE qutB

GO term: catechol-containing compound metabolic process
The chemical reactions and pathways involving a compound containing a pyrocatechol (1,2-benzenediol) nucleus or substituent.
Identifier: GO:0009712
Parent terms: is a phenol-containing compound metabolic process
Child terms with annotated genes: catechol-containing compound biosynthetic process (3); 3,4-dihydroxybenzoate metabolic process (2); violaceol I metabolic process (1); violaceol II metabolic process (1)
